Organism: Arabidopsis thaliana
Source: Gene Ontology annotations
Aspect: molecular function
Evidence codes: IBA biological aspect of ancestor; IDA direct assay; IEA electronic annotation; ISS sequence or structural similarity

Genes annotated directly (17):
- ATPXG2 (PEROXYGENASE 2): enables, IDA PMID:16956885; IBA
- ATS1: enables, IDA PMID:16956885; IBA
- BR6OX1 (brassinosteroid-6-oxidase 1): enables, IDA PMID:15710611; IEA; IBA
- BR6OX2 (brassinosteroid-6-oxidase 2): enables, IDA PMID:15710611; IDA PMID:16024588; IEA; IBA
- CYP71B6 (cytochrome p450 71b6): enables, IDA PMID:24728709; IEA
- CYP78A9 (cytochrome p450 78a9): enables, IEA; ISS PMID:11006330
- CYP81F3 (cytochrome P450, family 81, subfamily F, polypeptide 3): enables, IDA PMID:21317374; IEA
- CYP81F4 (cytochrome P450, family 81, subfamily F, polypeptide 4): enables, IDA PMID:21317374; IEA
- CYP82C2 (cytochrome P450, family 82, subfamily C, polypeptide 2): enables, IDA PMID:18291319; IEA; IBA
- CYP82C4 (cytochrome P450, family 82, subfamily C, polypeptide 4): enables, IDA PMID:18291319; IEA; IBA
- CYP84A4 (Cytochrome P450 superfamily protein): enables, IDA PMID:22923580; IEA; IBA
- CYP91A2 (cytochrome P450, family 91, subfamily A, polypeptide 2): enables, IDA PMID:21317374; IEA
- CYP98A3 (cytochrome P450, family 98, subfamily A, polypeptide 3): enables, IDA PMID:11429408; IEA
- FAH1: enables, IDA PMID:10468559; IEA; IBA
- FMO GS-OX5 (flavin-monooxygenase glucosinolate S-oxygenase 5): enables, IDA PMID:32529723; IBA
- PAD3 (Cytochrome P450 superfamily protein): enables, IEA; ISS PMID:10590168
- YUC5: enables, IBA; ISS PMID:16126863

Genes annotated directly: enables, IEA (190):
CYP710A4, CYP94B1, CYP81H1, CYP93D1, CYP71A16, CYP76C4, CYP89A2, AT4G12334, CYP76C7, CYP76C2, CYP78A5, CYP71B11, CYP71B13, CYP71A24, CYP71A12, CYP71B20, CYP71B3, CYP706A6, CYP86A1, AT5G51900, CYP71B5, CYP705A13, UNE9, CYP71B36, CYP705A21,
CYP71A25, CYP711A1, CYP705A4, CYP705A18, CYP71B26, CYP705A6, CYP706A2, CYP71A18, CYP712A1, CYP71B25, CYP71B19, CYP705A12, AT1G58265, CYP89A9, CYP77A6, CYP71B24, CYP71B21, CYP79C2, CYP78A10, CYP71B32, CYP86A4, CYP704B1, CYP76C3, CYP71B16, CYP81D2,
CYP71B10, CYP706A7, CYP71B23, CYP71A14, CYP96A3, CYP706A3, CYP71A20, CYP706A1, CYP96A10, ROT3, CYP77A4, CYP98A8, CYP86A7, CYP71B35, CYP71B17, CYP89A7, CYP97B3, CYP79F2, CYP71A26, CYP81D8, CYP96A13, CYP81D4, CYP86B1, KAO2, CYP71A23,
CYP78A7, CYP706A5, TT7, CYP89A5, CYP76G1, CYP705A2, CYP86C2, CYP82F1, CYP89A3, CYP707A4, CYP71B28, AT3G61035, CYP98A9, CYP79B3, CYP86A8, CYP71A28, CYP707A3, CYP78A6, CYP705A9, CYP71B31, GA3, CYP96A5, CYP71B4, CYP71A27, CYP96A12,
CYP77A9, CYP705A24, CYP83A1, CYP79B2, CYP71B8, CYP705A22, CYP76C1, CYP71A19, CYP71B12, AT3G32047, CYP705A32, CYP705A19, CYP89A6, CYP705A3, CYP705A33, CYP96A15, CYP71A21, CYP83B1, CYP71B37, CYP71A15, CYP94C1, CYP86C4, CYP86C3, CYP705A8, CYP705A28,
CYP71B22, CYP81D7, CYP96A11, CYP78A8, CYP705A23, BAS1, CYP71B38, AT5G08250, CYP81G1, CYP97A3, CYP705A15, CYP94D1, CYP81D1, CYP94B3, CYP71A13, CYP705A27, CYP90D1, CYP703A2, CYP94D2, CYP81D11, CYP86C1, CYP51G1, CYP96A4, CYP710A1, CYP71A22,
CYP704A2, CYP79C1, CYP712A2, CYP81D3, CYP71B2, CYP94B2, C4H, CYP71B29, CYP96A8, CYP705A30, CYP77B1, CYP79A2, CYP88A3, CYP705A5, CYP710A2, CYP79F1, CYP71B9, CYP708A3, CYP81F2, CYP71B7, AT2G12190, CYP705A1, CYP76C6, CYP706A4, CYP86A2,
CYP71B34, CYP76C5, CYP51G2, CYP705A25, CYP71B14, CYP705A20, LUT1, CYP704A1, CYP710A3, CYP702A1, CYP96A2, AT1G66540, CYP81D6, CYP707A1, CYP96A1

Genes annotated directly: enables, IBA (36):
YUC9, YUC6, AT1G70680, YUC7, YUC3, CTF2B, FMO GS-OX3, YUC4, FMO GS-OX2, MO1, AT1G63370, NOGC1, AT5G05320, AT1G23250, RD20, AT5G07800, FMO, AT1G63340, YUC8, AT5G29560, AT1G62620, YUC1, AT1G12130, FMO GS-OX4, AT5G61290,
CLO4, AT4G38540, AT1G12160, FMO GS-OX1, YUC10, AT5G45180, AT1G62600, AT1G23240, YUC2, FMO1, YUC11

Genes annotated directly: enables, IEA; IBA (44):
- AOS (allene oxide synthase)
- AT1G73340 (Cytochrome P450 superfamily protein)
- AT3G44970 (Cytochrome P450 superfamily protein)
- AT5G36130 (Cytochrome P450 superfamily protein)
- CPD (Cytochrome P450 superfamily protein)
- CYP702A2 (cytochrome P450, family 702, subfamily A, polypeptide 2)
- CYP702A3 (cytochrome P450, family 702, subfamily A, polypeptide 3)
- CYP702A5 (cytochrome P450, family 702, subfamily A, polypeptide 5)
- CYP702A6 (cytochrome P450, family 702, subfamily A, polypeptide 6)
- CYP702A8 (cytochrome P450, family 702, subfamily A, polypeptide 8)
- CYP707A2 (cytochrome P450, family 707, subfamily A, polypeptide 2)
- CYP708A1 (cytochrome P450 family protein)
- CYP708A2 (cytochrome P450, family 708, subfamily A, polypeptide 2)
- CYP709B1 (cytochrome P450, family 709, subfamily B, polypeptide 1)
- CYP709B2 (cytochrome P450, family 709, subfamily B, polypeptide 2)
- CYP709B3 (cytochrome P450, family 709, subfamily B, polypeptide 3)
- CYP714A1 (cytochrome P450, family 714, subfamily A, polypeptide 1)
- CYP714A2 (cytochrome P450, family 714, subfamily A, polypeptide 2)
- CYP715A1 (cytochrome P450, family 715, subfamily A, polypeptide 1)
- CYP716A1 (cytochrome P450, family 716, subfamily A, polypeptide 1)
- CYP716A2 (cytochrome P450, family 716, subfamily A, polypeptide 2)
- CYP718 (cytochrome P450, family 718)
- CYP721A1 (cytochrome P450, family 721, subfamily A, polypeptide 1)
- CYP722A1 (cytochrome P450, family 722, subfamily A, polypeptide 1)
- CYP724A1 (cytochrome P450, family 724, subfamily A, polypeptide 1)
- CYP72A10 (cytochrome P450, family 72, subfamily A, polypeptide 10)
- CYP72A11 (cytochrome P450, family 72, subfamily A, polypeptide 11)
- CYP72A13 (cytochrome P450, family 72, subfamily A, polypeptide 13)
- CYP72A14 (cytochrome P450, family 72, subfamily A, polypeptide 14)
- CYP72A15 (cytochrome P450, family 72, subfamily A, polypeptide 15)
- CYP72A7 (cytochrome P450, family 72, subfamily A, polypeptide 7)
- CYP72A8 (cytochrome P450, family 72, subfamily A, polypeptide 8)
- CYP72A9 (cytochrome P450, family 72, subfamily A, polypeptide 9)
- CYP72C1 (cytochrome p450 72c1)
- CYP735A1 (cytochrome P450, family 735, subfamily A, polypeptide 1)
- CYP735A2 (cytochrome P450, family 735, subfamily A, polypeptide 2)
- CYP81D5 (cytochrome P450, family 81, subfamily D, polypeptide 5)
- CYP81K1 (cytochrome P450, family 81, subfamily K, polypeptide 1)
- CYP81K2 (cytochrome P450, family 81, subfamily K, polypeptide 2)
- CYP82C3 (cytochrome P450, family 82, subfamily C, polypeptide 3)
- CYP82G1 (cytochrome P450, family 82, subfamily G, polypeptide 1)
- CYP87A2 (cytochrome P450, family 87, subfamily A, polypeptide 2)
- DWF4 (Cytochrome P450 superfamily protein)
- HPL1 (hydroperoxide lyase 1)

Further genes annotated to more specific terms (54):
MIOX1, HO4, DMR6, SQE6, AT5G43450, BETA-OHASE 1, SMO2-1, AT5G24155, EMB3143, TED4, HO2, AT3G58180, FAH2, ABA1, AT2G36690, MIOX5, AT2G30830, SMO2-2, SQE3, TIC55-II, AT5G43440, XF1, BETA-OHASE 2, SMO1-1, AT2G30840,
AT1G63390, MIOX2, SQP2, CRD1, SQP1, SQE2, AT5G64250, TRX2, MIOX4, AT3G24200, AT1G77330, SBH2, EMB2421, ACD1-LIKE, AT1G03400, APX1, SBH1, EFE, AT2G25450, AT3G61400, ACO1, ACD1, AT4G29890, AT4G22755, SMO1-2,
AT1G12010, ACO2, HO3, CH1

GO term: monooxygenase activity
Catalysis of the incorporation of one atom of molecular oxygen (O2) into the substrate and the reduction of the other atom of O2 to water.
Identifier: GO:0004497
Parent terms: is a oxidoreductase activity
Child terms with annotated genes: steroid hydroxylase activity (4); 3-demethoxyubiquinol 3-hydroxylase activity (1); beta-carotene 3-hydroxylase activity (3); oxidoreductase activity, acting on single donors with incorporation of molecular oxygen, incorporation of one atom of oxygen (internal monooxygenases or internal mixed function oxidases) (1); oxidoreductase activity, acting on paired donors, with incorporation or reduction of molecular oxygen, NAD(P)H as one donor, and incorporation of one atom of oxygen (119); oxidoreductase activity, acting on paired donors, with incorporation or reduction of molecular oxygen, reduced flavin or flavoprotein as one donor, and incorporation of one atom of oxygen (50); oxidoreductase activity, acting on paired donors, with incorporation or reduction of molecular oxygen, reduced iron-sulfur protein as one donor, and incorporation of one atom of oxygen (34); oxidoreductase activity, acting on paired donors, with incorporation or reduction of molecular oxygen, reduced ascorbate as one donor, and incorporation of one atom of oxygen (12); oxidoreductase activity, acting on paired donors, with incorporation or reduction of molecular oxygen, another compound as one donor, and incorporation of one atom of oxygen (9); deoxyhypusine monooxygenase activity (1); p-coumarate 3-hydroxylase activity (2); ferulate 5-hydroxylase activity (1); inositol oxygenase activity (4); jasmonoyl-isoleucine-12-hydroxylase activity (2); fatty acid in-chain hydroxylase activity (2); linoleic acid epoxygenase activity (3)
